Organism: Mus musculus
Source: miEAA, GO Annotations indirect mature

microRNAs (21):
mmu-miR-122-5p mmu-miR-124-3p mmu-miR-129-5p mmu-miR-146a-5p mmu-miR-148a-3p mmu-miR-1896 mmu-miR-190a-5p mmu-miR-19b-3p mmu-miR-24-3p mmu-miR-26a-5p mmu-miR-3087-3p mmu-miR-3110-5p mmu-miR-340-5p mmu-miR-3470a mmu-miR-3470b mmu-miR-484 mmu-miR-5123 mmu-miR-5125 mmu-miR-615-5p mmu-miR-9-5p mmu-miR-98-5p

microRNA set: negative regulation of ubiquitin-dependent protein catabolic process (GO:2000059)
